gastroesophageal reflux disease
Mus musculus, Alliance of Genome Resources disease annotations

Retrograde flow of gastric juice (GASTRIC ACID) and/or duodenal contents (BILE ACIDS; PANCREATIC JUICE) into the distal ESOPHAGUS, commonly due to incompetence of the LOWER ESOPHAGEAL SPHINCTER.

Identifier: DOID:8534
Synonyms: acid reflux; Esophageal Reflux; gastresophageal reflux; Gastric Acid Reflux; Gastric Acid Reflux Disease; Gastro Esophageal Reflux
Parent terms: is a dyskinesia of esophagus
Child terms with annotated genes: cerebellar ataxia, neuropathy, and vestibular areflexia syndrome (1)
Evidence codes: IEA electronic annotation; TAS traceable author statement

Associated genes (5):
- Ccl26 (C-C motif chemokine ligand 26): marker via orthology, IEA based on CCL26 (Hsa)
- Pla2g2a (phospholipase A2, group IIA (platelets, synovial fluid)): implicated via orthology, IEA based on PLA2G2A (Hsa)
- Ptger2 (prostaglandin E receptor 2 (subtype EP2)): marker via orthology, IEA based on Ptger2 (Rno)
- Tlr2 (toll-like receptor 2): marker via orthology, IEA based on TLR2 (Hsa)
- Trp63 (transformation related protein 63): implicated, TAS (Trp63<tm1Fmc>) PMID:21703447

Further genes annotated to more specific terms (1):
Rfc1
